snRNA pseudouridine synthesis
Homo sapiens, Gene Ontology annotations

The intramolecular conversion of uridine to pseudouridine in an snRNA molecule.

Identifier: GO:0031120
Parent terms: is a pseudouridine synthesis; is a snRNA modification
Aspect: biological process
Evidence codes: IBA biological aspect of ancestor

Genes annotated directly (3):
- DKC1 (dyskerin pseudouridine synthase 1): involved in, IBA
- NHP2 (NHP2 ribonucleoprotein): involved in, IBA
- NOP10 (NOP10 ribonucleoprotein): involved in, IBA
